sperm storage (GO:0046693)
Drosophila melanogaster, FlyEnrichr library GO Biological Process 2018

Set type: genes annotated to a Gene Ontology biological process

Genes (11):
- aqrs (aquarius)
- Acp29AB (Accessory gland protein 29AB)
- Sems (Seminase)
- intr (intrepid)
- Est-6 (Esterase 6)
- Acp36DE (Accessory gland protein 36DE)
- Pkd2 (Polycystic kidney disease 2)
- antr (antares)
- Abd-B (Abdominal B)
- Gld (Glucose dehydrogenase)
- lobo (lost boys)
